Disease: developmental and epileptic encephalopathy 87
Species: Caenorhabditis elegans
Database: Alliance of Genome Resources disease annotations
Description: A developmental and epileptic encephalopathy characterized by global developmental delay, severely impaired motor and cognitive development, hypotonia, and onset of frequent refractory seizures or infantile spasms between 6 and 15 months of age that has material basis in heterozygous mutation in the CDK19 gene on chromosome 6q21.
Identifier: DOID:0112221
Synonyms: DEE87; early infantile epileptic encephalopathy 87; EIEE87
Parent terms: is a early infantile epileptic encephalopathy; is a autosomal dominant disease; is a developmental and epileptic encephalopathy
Evidence codes: IEA electronic annotation

Associated genes (1):
- cdk-8 (Cyclin-dependent kinase 8): implicated via orthology, IEA based on CDK19 (Hsa), Cdk8 (Dme)
